PMC4388387-pone.0122333.s005.xlsx-270 WTG up-Herbst Et Al 2014
Homo sapiens, Enrichr library Rummagene signatures

Study: PMC4388387
Set type: gene sets mined from supplementary tables of open-access papers
Resource: https://rummagene.com/

Labelled up (118):
- ABCB1 (ATP binding cassette subfamily B member 1)
- ABHD6 (abhydrolase domain containing 6, acylglycerol lipase)
- ACTR3B (actin related protein 3B)
- ADAMTS19 (ADAM metallopeptidase with thrombospondin type 1 motif 19)
- ADCY3 (adenylate cyclase 3)
- ADSL (adenylosuccinate lyase)
- AIF1L (allograft inflammatory factor 1 like)
- APCDD1 (APC down-regulated 1)
- ASCL2 (achaete-scute family bHLH transcription factor 2)
- AXIN2 (axin 2)
- BCL11A (BCL11 transcription factor A)
- BCL2L11 (BCL2 like 11)
- BCL2L15 (BCL2 like 15)
- BCS1L (BCS1 ubiquinol-cytochrome c reductase complex chaperone)
- BDNF (brain derived neurotrophic factor)
- BEGAIN (brain enriched guanylate kinase associated)
- CCNB1IP1 (cyclin B1 interacting protein 1)
- CCNO (cyclin O)
- CD44 (CD44 molecule (IN blood group))
- CD83 (CD83 molecule)
- CDC25A (cell division cycle 25A)
- CEMIP (cell migration inducing hyaluronidase 1)
- COQ8A (coenzyme Q8A)
- CR2 (complement C3d receptor 2)
- CSTF3 (cleavage stimulation factor subunit 3)
- CTDSPL (CTD small phosphatase like)
- CTNNB1 (catenin beta 1)
- DCAF4 (DDB1 and CUL4 associated factor 4)
- DCAF4L1 (DDB1 and CUL4 associated factor 4 like 1)
- DCAF4L2 (DDB1 and CUL4 associated factor 4 like 2)
- DDX20 (DEAD-box helicase 20)
- DEPDC7 (DEP domain containing 7)
- DHX33 (DEAH-box helicase 33)
- DKC1 (dyskerin pseudouridine synthase 1)
- DPYSL3 (dihydropyrimidinase like 3)
- ECE2 (endothelin converting enzyme 2)
- EDAR (ectodysplasin A receptor)
- FAM216A (family with sequence similarity 216 member A)
- FGF18 (fibroblast growth factor 18)
- FGF9 (fibroblast growth factor 9)
- FKBP7 (FKBP prolyl isomerase 7)
- FXN (frataxin)
- GAD1 (glutamate decarboxylase 1)
- GALNT6 (polypeptide N-acetylgalactosaminyltransferase 6)
- GEMIN5 (gem nuclear organelle associated protein 5)
- GJA3 (gap junction protein alpha 3)
- GLS2 (glutaminase 2)
- HAS2 (hyaluronan synthase 2)
- HPCAL4 (hippocalcin like 4)
- HSD11B2 (hydroxysteroid 11-beta dehydrogenase 2)
- IMP3 (IMP U3 small nucleolar ribonucleoprotein 3)
- ISM1 (isthmin 1)
- KATNB1 (katanin regulatory subunit B1)
- KCNJ5 (potassium inwardly rectifying channel subfamily J member 5)
- KCNJ8 (potassium inwardly rectifying channel subfamily J member 8)
- KIF9 (kinesin family member 9)
- KLHL29 (kelch like family member 29)
- LDLRAD3 (low density lipoprotein receptor class A domain containing 3)
- MAOB (monoamine oxidase B)
- MATR3 (matrin 3)
- MCAM (melanoma cell adhesion molecule)
- MCOLN2 (mucolipin TRP cation channel 2)
- MDN1 (midasin AAA ATPase 1)
- MEX3A (mex-3 RNA binding family member A)
- NAV2 (neuron navigator 2)
- NAV3 (neuron navigator 3)
- NIFK (nucleolar protein interacting with the FHA domain of MKI67)
- NLE1 (notchless homolog 1)
- NME1 (NME/NM23 nucleoside diphosphate kinase 1)
- NOP2 (NOP2 nucleolar protein)
- NPTX2 (neuronal pentraxin 2)
- NREP (neuronal regeneration related protein)
- PAICS (phosphoribosylaminoimidazole carboxylase and phosphoribosylaminoimidazolesuccinocarboxamide synthase)
- PDCD2L (programmed cell death 2 like)
- PIK3AP1 (phosphoinositide-3-kinase adaptor protein 1)
- PLD6 (phospholipase D family member 6)
- POLR3G (RNA polymerase III subunit G)
- PPP2R2C (protein phosphatase 2 regulatory subunit Bgamma)
- PTDSS1 (phosphatidylserine synthase 1)
- PXK (PX domain containing serine/threonine kinase like)
- QSOX2 (quiescin sulfhydryl oxidase 2)
- RABEPK (Rab9 effector protein with kelch motifs)
- RCL1 (RNA terminal phosphate cyclase like 1)
- RFC3 (replication factor C subunit 3)
- RNF43 (ring finger protein 43)
- RNF44 (ring finger protein 44)
- RORA (RAR related orphan receptor A)
- RPIA (ribose 5-phosphate isomerase A)
- RSL1D1 (ribosomal L1 domain containing 1)
- SCLY (selenocysteine lyase)
- SEMA3F (semaphorin 3F)
- SFXN4 (sideroflexin 4)
- SKP2 (S-phase kinase associated protein 2)
- SLC16A10 (solute carrier family 16 member 10)
- SLC2A14 (solute carrier family 2 member 14)
- SLC2A3 (solute carrier family 2 member 3)
- SLC4A8 (solute carrier family 4 member 8)
- SLC5A6 (solute carrier family 5 member 6)
- SLC6A16 (solute carrier family 6 member 16)
- SLC7A2 (solute carrier family 7 member 2)
- SLC9B2 (solute carrier family 9 member B2)
- SMPDL3B (sphingomyelin phosphodiesterase acid like 3B)
- SNU13 (small nuclear ribonucleoprotein 13)
- SORD (sorbitol dehydrogenase)
- SPTLC3 (serine palmitoyltransferase long chain base subunit 3)
- SUSD4 (sushi domain containing 4)
- TEX10 (testis expressed 10)
- TFB2M (transcription factor B2, mitochondrial)
- TMEM177 (transmembrane protein 177)
- TMEM80 (transmembrane protein 80)
- TMEM97 (transmembrane protein 97)
- TNFRSF19 (TNF receptor superfamily member 19)
- TXLNG (taxilin gamma)
- UBE3D (ubiquitin protein ligase E3D)
- VSNL1 (visinin like 1)
- WDR74 (WD repeat domain 74)
- WFDC9 (WAP four-disulfide core domain 9)
- ZNRF3 (zinc and ring finger 3)
